DGIdb Drug Targets 2026
Organism: Homo sapiens
Source: Harmonizome
Sets of proteins targeted by drugs by data aggregation

SLC16A7, SLC16A1 (BAY-8002)
CYP2D6 (MEPRYLCAINE)
GPA33 (KRN-330)
MAT2A (AG-270)
CHRM4, CHRM2, CHRM3, CHRM1 (OXOTREMORINE-M)
GPR84 (DL-175)
GLRA1, GABRG2, GABRB2, GABRA1 (THIOCOLCHICOSIDE)
DYRK4, DYRK2, PIM1 (LEUCETTINE L41)
GSTM1, EGFR, SYK, JAK3, KDR (LAZERTINIB)
CHRM1, CBX1, HRH1, EHMT2 (PROFENAMINE)
OPRL1 (UFP-112)
GRIN1, GRIN2D, GRIN2C, GRIN2A, GRIN2B ([3H]DIZOCILPINE)
FFAR1 (TUG-905)
KMT5C, KMT5B (A-196)
MTNR1B (UCM 765)
MME (RACECADOTRIL)
VSIR, CD274 (CA-170)
TAS2R7 (MALVIDIN-3-GLUCOSIDE)
CASP4, CASP1 (VRT-043198)
CYP3A4 (ETHAVERINE HYDROCHLORIDE)
KRT6A (TD101)
GPR35, CBX1, HSD17B10, EHMT2 (KYNURENIC ACID; A quinolinemonocarboxylic acid that is quinoline-2-carboxylic acid substituted by a hydroxy group at C-4. (Chemical Entities of Biological Interest Ontology, CHEBI_18344))
HCRTR1, HCRTR2 (YNT-185)
HSPB1, HSD17B10 (HYDRASTININE HYDROCHLORIDE)
SSTR2 (DOTA-BASS)
PPARA (LY-518674)
P2RY14 (MRS4183)
KIF11 (MK0731)
CYP3A4 (PIVAMPICILLIN)
P2RY1 (MRS2500)
